microRNA set: RNF20
Species: Homo sapiens
Database: miEAA, NPInter mature

microRNAs (4):
hsa-miR-4268, hsa-miR-483-3p, hsa-miR-877-3p, hsa-miR-942-5p
